Relations of Homo sapiens HOXB1 in curated interaction databases, through Pathway Commons

HOXB1 interacts with AIFM1 (BioGRID) [PMID 33961781]; AK2 (BioGRID) [PMID 33961781]; ANGEL1 (BioGRID) [PMID 33961781]; ARF6 (IntAct) [PMID 23621612]; BAG5 (BioGRID) [PMID 33961781]; BCKDHA (BioGRID) [PMID 33961781]; CCNH (BioGRID) [PMID 33961781]; CDK7 (BioGRID) [PMID 33961781]; CLIC3 (BIND) [PMID 12520008]; CLPB (BioGRID) [PMID 33961781]; COA7 (BioGRID) [PMID 33961781]; CREBBP (HPRD) [PMID 11585930]; DARS1 (BIND) [PMID 11829477]; DDX19B (BioGRID) [PMID 33961781]; EHD1 (BioGRID) [PMID 33961781]; EP300 (HPRD) [PMID 11585930]; ERGIC1 (BioGRID) [PMID 33961781]; FARSA (BIND) [PMID 11829477]; GARS1 (BIND) [PMID 11829477]; GFER (BioGRID) [PMID 33961781]; GGT7 (BioGRID) [PMID 33961781]; GMNN (IntAct) [PMID 22615398]; HAX1 (BioGRID) [PMID 33961781]; HEATR6 (BioGRID) [PMID 33961781]; HMGB1 (BioGRID) [PMID 8890171].
HOXB1 interacts with HOXA1 (BioGRID) [PMID 33961781]; HOXD1 (BioGRID) [PMID 33961781]; KLHL9 (BioGRID) [PMID 33961781]; MEIS1 (HPRD) [PMID 10373562]; MNAT1 (BioGRID) [PMID 33961781]; NR3C1 (BioGRID) [PMID 12487626, 31182584]; PAX6 (BIND/BioGRID/HPRD) [PMID 11069920]; PBX1 (BIND/IntAct/BioGRID/HPRD) [PMID 9482740, 10052460, 12520008]; PBX2 (BIND) [PMID 12520008]; PITRM1 (BioGRID) [PMID 33961781]; PKNOX1 (BIND/HPRD) [PMID 9482740, 12520008]; PKNOX2 (BIND/HPRD) [PMID 11972344]; RAB11A (IntAct) [PMID 23621612]; RAB4B (IntAct) [PMID 23621612]; RCHY1 (BioGRID) [PMID 26496426]; SEL1L3 (BioGRID) [PMID 33961781]; SERPINA3 (HPRD) [PMID 123121]; TRAF7 (BioGRID) [PMID 33961781]; TTC19 (BioGRID) [PMID 33961781]; TUBA1A (BioGRID) [PMID 33961781]; USP34 (BioGRID) [PMID 33961781]; ZNF835 (BioGRID) [PMID 32296183]; ZNG1A (BioGRID) [PMID 33961781].